ATR-ATRIP complex
Gallus gallus, Gene Ontology annotations

A protein complex that contains the protein kinase ATR and ATR-interacting protein (ATRIP) and binds single-stranded DNA; ssDNA binding affinity is increased in the presence of replication protein A.

Identifier: GO:0070310
Parent terms: is a nuclear protein-containing complex
Aspect: cellular component
Evidence codes: IEA electronic annotation

Genes annotated directly (2):
- ATR (ATR serine/threonine kinase): part of, IEA
- ATRIP (ATR interacting protein): part of, IEA
